Organism: Homo sapiens
Source: miEAA, miRPathDB Reactome mature

microRNAs (6):
hsa-miR-30b-5p, hsa-miR-30c-5p, hsa-miR-30d-5p, hsa-miR-30e-5p, hsa-miR-381-5p, hsa-miR-503-3p

microRNA set: Regulation of IFNA signaling
